Organism: Homo sapiens
Source: Harmonizome dataset Reactome Pathways 2024
Set type: pathway
Association: protein-pathway associations from curated pathways
Measurement: association by literature curation

Genes (17):
- ALDH1L1 (aldehyde dehydrogenase 1 family member L1)
- ALDH1L2 (aldehyde dehydrogenase 1 family member L2)
- DHFR (dihydrofolate reductase)
- DHFR2 (dihydrofolate reductase 2)
- FOLR2 (folate receptor beta)
- FPGS (folylpolyglutamate synthase)
- MTHFD1 (methylenetetrahydrofolate dehydrogenase, cyclohydrolase and formyltetrahydrofolate synthetase 1)
- MTHFD1L (methylenetetrahydrofolate dehydrogenase (NADP+ dependent) 1 like)
- MTHFD2 (methylenetetrahydrofolate dehydrogenase (NADP+ dependent) 2, methenyltetrahydrofolate cyclohydrolase)
- MTHFD2L (methylenetetrahydrofolate dehydrogenase (NADP+ dependent) 2 like)
- MTHFR (methylenetetrahydrofolate reductase)
- MTHFS (methenyltetrahydrofolate synthetase)
- SHMT1 (serine hydroxymethyltransferase 1)
- SHMT2 (serine hydroxymethyltransferase 2)
- SLC19A1 (solute carrier family 19 member 1)
- SLC25A32 (solute carrier family 25 member 32)
- SLC46A1 (solute carrier family 46 member 1)

Gene list: Metabolism of folate and pterines
Link: https://reactome.org/PathwayBrowser/#/R-HSA-196757
